Organism: Bos taurus
Source: Gene Ontology annotations
Aspect: biological process
Evidence codes: IEA electronic annotation

Genes annotated directly (2):
- BMP10 (bone morphogenetic protein 10): involved in, IEA
- NKX2-6 (NK2 homeobox 6): involved in, IEA

Further genes annotated to more specific terms (1):
PROX1

GO term: ventricular cardiac muscle cell development
The process whose specific outcome is the progression of a ventricular cardiac muscle cell over time, from its formation to the mature state. Cardiac muscle cells are striated muscle cells that are responsible for heart contraction. The ventricle is the part of the heart that pumps blood out of the organ.
Identifier: GO:0055015
Synonyms: ventricular cardiomyocyte development; ventricular heart muscle cell development
Parent terms: is a cardiac muscle cell development; part of ventricular cardiac muscle cell differentiation
Child terms with annotated genes: ventricular cardiac myofibril assembly (1)
